microRNA set: very-long-chain (3R)-3-hydroxyacyl-CoA dehydratase activity (GO:0102158)
Species: Homo sapiens
Database: miEAA, GO Annotations indirect mature

microRNAs (154):
hsa-miR-6836-5p, hsa-miR-3148, hsa-miR-29a-5p, hsa-miR-3671, hsa-miR-4781-3p, hsa-miR-92a-3p, hsa-miR-3192-3p, hsa-miR-340-3p, hsa-miR-3166, hsa-miR-192-5p, hsa-miR-1205, hsa-miR-4680-5p, hsa-miR-4692, hsa-miR-335-5p, hsa-miR-615-3p, hsa-miR-3689d, hsa-miR-4762-5p, hsa-miR-548s, hsa-miR-4311, hsa-miR-4635, hsa-miR-612, hsa-miR-3929, hsa-miR-5010-5p, hsa-miR-5698, hsa-miR-504-3p,
hsa-miR-6825-5p, hsa-miR-193b-3p, hsa-miR-3135b, hsa-miR-24-3p, hsa-miR-4673, hsa-miR-6884-5p, hsa-miR-7158-5p, hsa-miR-939-3p, hsa-miR-1275, hsa-miR-650, hsa-miR-1910-3p, hsa-miR-362-3p, hsa-miR-20a-3p, hsa-miR-766-3p, hsa-miR-4645-5p, hsa-miR-5196-3p, hsa-miR-661, hsa-miR-4701-5p, hsa-miR-215-5p, hsa-miR-4716-5p, hsa-miR-6132, hsa-miR-6821-3p, hsa-miR-6870-3p, hsa-miR-6860, hsa-miR-488-3p,
hsa-miR-6893-5p, hsa-miR-588, hsa-miR-6894-5p, hsa-miR-4762-3p, hsa-miR-190a-5p, hsa-miR-196a-3p, hsa-miR-1324, hsa-miR-3689a-5p, hsa-miR-6842-5p, hsa-miR-6752-5p, hsa-miR-607, hsa-miR-6792-3p, hsa-miR-4430, hsa-miR-1273h-3p, hsa-miR-4793-5p, hsa-miR-3612, hsa-miR-6501-3p, hsa-miR-3689b-5p, hsa-miR-5193, hsa-miR-3652, hsa-miR-3123, hsa-miR-6851-5p, hsa-miR-4668-5p, hsa-miR-4478, hsa-miR-3170,
hsa-miR-766-5p, hsa-miR-433-3p, hsa-miR-203b-3p, hsa-miR-4284, hsa-miR-100-5p, hsa-miR-4525, hsa-miR-6511a-5p, hsa-miR-6803-5p, hsa-miR-1-3p, hsa-miR-3675-5p, hsa-miR-5189-5p, hsa-miR-4771, hsa-miR-6134, hsa-miR-4723-5p, hsa-miR-6751-5p, hsa-miR-2115-3p, hsa-miR-485-5p, hsa-miR-6808-5p, hsa-miR-6880-5p, hsa-miR-3663-5p, hsa-miR-190b-5p, hsa-miR-4724-5p, hsa-miR-6879-3p, hsa-miR-4755-3p, hsa-miR-3920,
hsa-miR-122-5p, hsa-miR-7158-3p, hsa-miR-1827, hsa-miR-330-3p, hsa-miR-5693, hsa-miR-3689e, hsa-miR-4691-5p, hsa-miR-1285-3p, hsa-miR-665, hsa-miR-625-5p, hsa-miR-3187-3p, hsa-miR-4722-5p, hsa-miR-6835-5p, hsa-miR-181a-5p, hsa-miR-7111-5p, hsa-miR-6515-5p, hsa-miR-6870-5p, hsa-miR-1909-3p, hsa-miR-660-3p, hsa-miR-205-3p, hsa-miR-6799-5p, hsa-miR-6855-5p, hsa-miR-3187-5p, hsa-miR-6890-5p, hsa-miR-3689f,
hsa-miR-2392, hsa-miR-128-3p, hsa-miR-6722-3p, hsa-miR-6849-3p, hsa-miR-6131, hsa-miR-329-3p, hsa-miR-7160-5p, hsa-miR-197-3p, hsa-miR-5680, hsa-miR-4649-3p, hsa-miR-10b-3p, hsa-miR-6790-3p, hsa-miR-1247-3p, hsa-miR-500b-3p, hsa-miR-4514, hsa-miR-4443, hsa-miR-378a-5p, hsa-miR-216b-5p, hsa-miR-940, hsa-miR-411-5p, hsa-miR-4524b-3p, hsa-miR-7110-5p, hsa-miR-143-5p, hsa-miR-3605-5p, hsa-miR-193b-5p,
hsa-miR-4435, hsa-miR-4665-5p, hsa-miR-132-3p, hsa-miR-6827-3p
